Organism: Saccharomyces cerevisiae S288C
Source: Gene Ontology annotations
Aspect: molecular function
Evidence codes: EXP inferred from experiment; IDA direct assay; IEA electronic annotation; IMP mutant phenotype; RCA reviewed computational analysis

Genes annotated directly (2):
- ADE3: enables, EXP PMID:3514599; IMP PMID:8464869; IEA; RCA (part of chorismate metabolic process; occurs in cytosol; has input formate; has input ATP(4-); has output 10-formyltetrahydrofolyl-(Glu)n polyanion); 7 more
- MIS1: enables, IDA PMID:3528153; IEA; RCA (part of chorismate metabolic process; occurs in cytosol; has input formate; has input ATP(4-); has output 10-formyltetrahydrofolyl-(Glu)n polyanion); RCA (part of chorismate metabolic process; occurs in cytosol; has input NADPH(4-); has output 5,10-methylenetetrahydrofolic acid; has output NADP(3-)); 6 more

GO term: formate-tetrahydrofolate ligase activity
Catalysis of the reaction: ATP + formate + tetrahydrofolate = ADP + phosphate + 10-formyltetrahydrofolate.
Identifier: GO:0004329
Synonyms: 10-formyl-THF synthetase activity
Parent terms: is a ligase activity, forming carbon-nitrogen bonds
